Machado-Joseph disease
Homo sapiens, Alliance of Genome Resources disease annotations

An autosomal dominant cerebellar ataxia that is characterized by slow degeneration of the hindbrain and has material basis in expansion of CAG triplet repeats (glutamine) in the ATXN3 gene.

Identifier: DOID:1440
Synonyms: autosomal dominant striatonigral degeneration; Azorean ataxia; Azorean disease; Azorean Neurologic Disease; Joseph Azorean Disease; Joseph Disease
Parent terms: is a autosomal dominant cerebellar ataxia
Evidence codes: IAGP association of genotype and phenotype; IDA direct assay; IEA electronic annotation; IEP expression pattern; IMP mutant phenotype

Associated genes (8):
- ATXN3 (ataxin 3): marker, IEP PMID:9804376 | implicated, IMP PMID:20308049; IMP PMID:18385100; IDA PMID:18385100; 3 more | implicated via orthology, IEA based on Atxn3 (Mmu), atx-3 (Cel)
- ATXN3L (ataxin 3 like): implicated via orthology, IEA based on atx-3 (Cel)
- BECN1 (beclin 1): implicated, IMP PMID:21478185 | marker, IEP PMID:21478185
- GFPT1 (glutamine--fructose-6-phosphate transaminase 1): implicated via orthology, IEA based on gfat-1 (Cel)
- GFPT2 (glutamine--fructose-6-phosphate transaminase 2): implicated via orthology, IEA based on gfat-1 (Cel)
- S100B (S100 calcium binding protein B): marker, IEP PMID:21743141
- SLC18A2 (solute carrier family 18 member A2): marker via orthology, IEA based on Slc18a2 (Rno)
- TH (tyrosine hydroxylase): marker via orthology, IEA based on Th (Rno)
